Organism: Homo sapiens
Source: Harmonizome dataset GeneRIF Biological Term Annotations
Set type: biological term
Association: gene-biological term associations from literature-supported statements describing functions of genes
Measurement: association by literature curation

Genes (53):
MMP2, MFN2, COL1A1, VIP, TGFB1, NPY, BMP4, BAD, FBLN5, ACE, ESR2, ESRRA, EFEMP1, PARP1, NPY1R, TIMP2, LAMC1, BCL2L1, HOXA11, GSTP1, TGFB2, AGTR1, DAPK2, SERPINA1, GPX1,
ESR1, PI3, ELN, LOX, COL3A1, GSTM1, DCN, LOXL1, BAX, TNXB, CAPN1, BCL2, FBN1, MMP3, CALD1, CCN2, CAPN2, PLAU, MMP9, ELANE, AGT, IL15, STAP2, VIPR1, HOXA13,
COL1A2, MMP1, GSTT1

Gene set: prolapse
